Pathway: folate metabolic pathway
Species: Rattus norvegicus
Database: Rat Genome Database Pathway Ontology annotations
Description: Folate metabolism represents the various aspects of the folate cycle and the folate-mediated transfer reactions essential for several biosynthetic pathways. The folate cycle and the folate-mediated one-carbon pathways are part of folate metabolism. Folate compounds are water-soluble forms of vitamin B9.
Identifier: PW:0000140
Parent terms: is a metabolic pathway of cofactors, vitamins, nutrients; part of S-adenosylmethionine homeostasis pathway
Child terms with annotated genes: folate mediated one-carbon metabolic pathway (22); altered folate metabolic pathway (8); folate cycle metabolic pathway (25)
Evidence codes: IDA direct assay; IEA electronic annotation; ISO sequence orthology; TAS traceable author statement

Genes annotated directly (16):
- Mtrr (5-methyltetrahydrofolate-homocysteine methyltransferase reductase): ISO PMID:15979034
- Shmt2 (serine hydroxymethyltransferase 2): ISO PMID:15671219
- Fpgs (folylpolyglutamate synthase): IEA from KEGG; ISO from SMPDB
- Mthfd2 (methylenetetrahydrofolate dehydrogenase (NADP+ dependent) 2, methenyltetrahydrofolate cyclohydrolase): ISO from SMPDB; ISO PMID:9454603
- Ggh (gamma-glutamyl hydrolase): IEA from KEGG; ISO from SMPDB
- Tyms (thymidylate synthetase): IDA PMID:9894005
- Folr2 (folate receptor beta): ISO PMID:8445646
- Folh1 (folate hydrolase 1): ISO PMID:9816319
- Dhfr (dihydrofolate reductase): IDA PMID:11502523; IEA from KEGG; ISO from SMPDB
- Gart (phosphoribosylglycinamide formyltransferase, phosphoribosylglycinamide synthetase, phosphoribosylaminoimidazole synthetase): ISO PMID:12450384
- Slc19a1 (solute carrier family 19 member 1): TAS PMID:11600421
- Mthfr (methylenetetrahydrofolate reductase): ISO from SMPDB; ISO PMID:11933257
- Shmt1 (serine hydroxymethyltransferase 1): ISO PMID:15671219
- Mtr (5-methyltetrahydrofolate-homocysteine methyltransferase): IDA PMID:15845641
- Dmgdh (dimethylglycine dehydrogenase): TAS PMID:15358367
- Aldh1l1 (aldehyde dehydrogenase 1 family, member L1): TAS PMID:14729668; ISO from SMPDB

Genes annotated directly: IEA from KEGG (9):
- Akp3 (alkaline phosphatase 3, intestine, not Mn requiring)
- Alpi (alkaline phosphatase, intestinal)
- Alpl (alkaline phosphatase, biomineralization associated)
- Gch1 (GTP cyclohydrolase 1)
- Mocs1 (molybdenum cofactor synthesis 1)
- Mocs2 (molybdenum cofactor synthesis 2)
- Pts (6-pyruvoyl-tetrahydropterin synthase)
- Qdpr (quinoid dihydropteridine reductase)
- Spr (sepiapterin reductase)

Genes annotated directly: ISO from SMPDB (6):
Ftcd, Mtfmt, Mthfd1, Mthfd1l, Mthfs, Slc46a1

Further genes annotated to more specific terms (11):
Gcsh Dld Slc25a32 Gldc Sardh Folr1 Mthfd2l Amt Atic Gnmt Aldh1l2
